Transcription factor: ZNF233 (zinc finger protein 233)
Species: Homo sapiens
Database: ChEA3 tissue library, muscle
Content: genes co-expressed with the factor in samples of this tissue

Co-expressed genes (300):
SHPRH, BAZ2B, N4BP2L2, MBD5, KANSL1L, MDM4, TSEN2, MLANA, RP11-9J18.1, ZNF814, PIAS2, HYCC2, NFX1, AGO3, RP11-386I23.1, AP3B2, RP11-15J10.8, ZNF440, SLC60A2, ZNF780B, ZNF546, MPV17L, CMSS1, RP11-568K15.1, EPC1,
ASH1L, ICE2, RALGAPA1, RPS6KA5, LHFPL5, AC000367.1, TPRXL, ZNF280D, GPR155, DPH6, ZBTB37, ATAD2B, SCAI, ZBTB25, SLC25A16, RP11-453N18.1, GPATCH2L, UBN2, VPS13A, ABCC9, CFLAR, NRDE2, KIAA0825, ICA1L, EFCAB5,
CATSPER2, SGK3, VPS13C, FMO5, ZNF264, ANKAR, ZNF283, TAS2R30, TIGD1, LRCH3, SMAD2, VPS13B, PHC3, RP11-1023L17.1, ZNF235, MAPKAPK5, GK5, ZNF407, ZNF250, ZNF506, ZNF674, NOL9, RP11-484L7.2, BRWD1, ARL17B,
ZNF891, CCDC66, ZNF441, TMC2, ANKLE1, ZNF791, USP15, LINS1, ZNF44, HOOK3, ZNF782, BCLAF3, SNX29P2, DGKG, INO80D, GABPB2, ZNF483, GPLD1, ZBTB20, ZNF774, AKAP9, POU5F2, VPS13D, ANKRD12, IGSF6,
GOLGA2P5, CEP350, WDR7, ACOT11, AC024560.3, CCDC144BP, DMD, LRIG2, SANBR, CARINH, ZNF844, PCDHGA8, ZNF808, PRDM5, ARSG, CENPC, KMT2C, ZNF573, ZNF141, NAIP, CSPG4P12, DLEU1, FBXL20, LNPEP, ZNF383,
CD160, TMEM116, ZNF445, CYP1A2, HYKK, ANGEL2, RP11-454F8.2, ZNF527, NCOR1, TFAP4, MED13, CRYBG3, ATG2B, KIN, ORC2, ATP6V0A2, ERVW-1, ZNF429, F2RL3, THADA, TET2, CASP10, BLTP1, ZNF621, INPP5B,
BCAS3, AC004076.7, ZNF619, MYO9A, ARIH1, PDZD7, ZNF7, ARID1B, RICTOR, TCF23, ZNF200, CRLF3, CARF, SFXN2, MGAT4A, ZNF562, ZNF549, CTCFL, THAP6, ELF2, PUS10, RP11-124L9.2, ANKRD44, AC092881.1, HERC1,
UBR2, ZNF570, ZC3H6, MTPAP, IL12RB1, BIRC6, NHLRC2, ANKRD36, MIGA1, ZNF101, AL354822.1, TMEM236, ZFP14, SPG11, PCDHGA6, TAF8, MTO1, SSBP2, CPLANE1, TUT4, SLMAP, MYCBPAP, GPALPP1, USP34, ZNF430,
C2orf92, ZNF234, SNX13, ABRAXAS1, ZNF382, ZNF493, GPR18, ZNF26, ZNF490, LY9, BRD10, TYW5, GVINP1, SYNE1, C2orf81, TCP11L2, TMEM14EP, AC156455.2, ADGB, ZNF347, TTC34, SPATA31G1, BMS1P1, RC3H1, PLEKHA3,
PCM1, TDRD3, UGT1A1, ZNF780A, CIITA, ZNF431, GDAP2, CTD-2554C21.2, SMG1P1, PIK3C3, TNRC6B, EXOSC6, GTPBP10, ZNF37A, AC073333.1, PDE12, ZNF557, ACSBG1, LRRC74B, ELK4, HERC2P9, B3GALNT2, TEX35, METTL8, RAD9B,
POLR2J3, RP11-551L14.4, MRPL42, XPNPEP3, AC002543.2, ANKHD1, POC1B, NFIA, INTS6, SZT2, PCNX1, SCAF8, ADAM32, RP11-646I6.3, PEX26, ZNF70, TAS2R64P, SCART1, TRMT10B, ZNF587B, RP11-286N22.8, HCAR1, LCOR, RFFL, REL,
RP11-124L9.1, KATNAL2, IKZF3, MDN1, USP49, LRRC57, RP11-307A17.2, RIF1, USF3, ZFYVE26, USP45, FANCC, MAGI2, PPP5D1P, SLC35E3, GLB1L3, DNAI4, RP11-619A10.1, RP11-111M22.2, AKR1B15, ZNF100, KLHL24, SPIB, ZNF268, RP11-157K17.5
